Gene set: Denys-Drash syndrome ORPHA:220
Species: Homo sapiens
Database: Enrichr library Orphanet Augmented 2021
Set type: genes associated with a disease
Resource: http://www.orphadata.org/

Genes (101):
- CCNA2 (cyclin A2)
- CLSPN (claspin)
- KIF15 (kinesin family member 15)
- ASPM (assembly factor for spindle microtubules)
- NASP (nuclear autoantigenic sperm protein)
- DKC1 (dyskerin pseudouridine synthase 1)
- FBXO5 (F-box protein 5)
- BUB1 (BUB1 mitotic checkpoint serine/threonine kinase)
- IQGAP3 (IQ motif containing GTPase activating protein 3)
- AURKA (aurora kinase A)
- RAD51 (RAD51 recombinase)
- EME1 (essential meiotic structure-specific endonuclease 1)
- XAGE1A (X antigen family member 1A)
- SHOX2 (SHOX homeobox 2)
- CKAP2L (cytoskeleton associated protein 2L)
- HMMR (hyaluronan mediated motility receptor)
- DDX10 (DEAD-box helicase 10)
- HJURP (Holliday junction recognition protein)
- KIF18A (kinesin family member 18A)
- NUF2 (NUF2 component of NDC80 kinetochore complex)
- CDC6 (cell division cycle 6)
- ARHGAP11A (Rho GTPase activating protein 11A)
- TTK (TTK protein kinase)
- KIF20A (kinesin family member 20A)
- NUSAP1 (nucleolar and spindle associated protein 1)
- PAICS (phosphoribosylaminoimidazole carboxylase and phosphoribosylaminoimidazolesuccinocarboxamide synthase)
- RUMY3 (RUMY family member 3)
- KIF18B (kinesin family member 18B)
- MTHFD1 (methylenetetrahydrofolate dehydrogenase, cyclohydrolase and formyltetrahydrofolate synthetase 1)
- RUMY4 (RUMY family member 4)
- SHCBP1 (SHC binding and spindle associated 1)
- SPC24 (SPC24 component of NDC80 kinetochore complex)
- CDCA2 (cell division cycle associated 2)
- KIF2C (kinesin family member 2C)
- PCLAF (PCNA clamp associated factor)
- PRAME (PRAME nuclear receptor transcriptional regulator)
- RAD54L (RAD54 like)
- RUMY1 (regulator of UNG2 and MKLN1 interacting yippee protein 1)
- DEPDC1 (DEP domain containing 1)
- KIF23 (kinesin family member 23)
- XAGE1B (X antigen family member 1B)
- CDC25C (cell division cycle 25C)
- AUNIP (aurora kinase A and ninein interacting protein)
- AC004381
- TPX2 (TPX2 microtubule nucleation factor)
- MAD2L1 (mitotic arrest deficient 2 like 1)
- CENPA (centromere protein A)
- MCM4 (minichromosome maintenance complex component 4)
- SPC25 (SPC25 component of NDC80 kinetochore complex)
- AK2 (adenylate kinase 2)
- CBX2 (chromobox 2)
- SMC4 (structural maintenance of chromosomes 4)
- DIAPH3 (diaphanous related formin 3)
- HOXB9 (homeobox B9)
- CDC25A (cell division cycle 25A)
- TICRR (TOPBP1 interacting checkpoint and replication regulator)
- DLGAP5 (DLG associated protein 5)
- PARPBP (PARP1 binding protein)
- NDC80 (NDC80 kinetochore complex component)
- ATAD2 (ATPase family AAA domain containing 2)
- CTPS1 (CTP synthase 1)
- NBEAP3 (neurobeachin pseudogene 3)
- CDK1 (cyclin dependent kinase 1)
- CDC45 (cell division cycle 45)
- DSCC1 (DNA replication and sister chromatid cohesion 1)
- EXO1 (exonuclease 1)
- RAD51AP1 (RAD51 associated protein 1)
- CHEK1 (checkpoint kinase 1)
- GMPS (guanosine monophosphate synthase)
- TYMS (thymidylate synthetase)
- LIN9 (lin-9 DREAM MuvB core complex component)
- GINS1 (GINS complex subunit 1)
- PRC1 (protein regulator of cytokinesis 1)
- RUMY2 (RUMY family member 2)
- MCM10 (minichromosome maintenance 10 replication initiation factor)
- TCP1 (t-complex 1)
- BUB1B (BUB1 mitotic checkpoint serine/threonine kinase B)
- DTL (denticleless E3 ubiquitin protein ligase adapter)
- NEIL3 (nei like DNA glycosylase 3)
- WT1 (WT1 transcription factor)
- NEK2 (NIMA related kinase 2)
- POLE2 (DNA polymerase epsilon 2, accessory subunit)
- HMX3 (H6 family homeobox 3)
- TOP2A (DNA topoisomerase II alpha)
- BRCA1 (BRCA1 DNA repair associated)
- KIF14 (kinesin family member 14)
- CENPF (centromere protein F)
- TBX20 (T-box transcription factor 20)
- CDKN3 (cyclin dependent kinase inhibitor 3)
- MND1 (meiotic nuclear divisions 1)
- CCNB2 (cyclin B2)
- PBK (PDZ binding kinase)
- GTSE1 (G2 and S-phase expressed 1)
- KIF4A (kinesin family member 4A)
- DNAH14 (dynein axonemal heavy chain 14)
- POU4F1 (POU class 4 homeobox 1)
- BIRC5 (baculoviral IAP repeat containing 5)
- TEX19 (testis expressed 19)
- TRIP13 (thyroid hormone receptor interactor 13)
- SCML2 (Scm polycomb group protein like 2)
- NCAPD3 (non-SMC condensin II complex subunit D3)
